Organism: Drosophila melanogaster
Source: FlyBase gene groups

Rab guanine nucleotide exchange factors - denn domain (RABGEF-DENN) (5):
- pns (pinstripe)
- Sbf (SET domain binding factor)
- Crag (Calmodulin-binding protein related to a Rab3 GDP/GTP exchange protein)
- CG18659 (uncharacterized protein)
- Rab3-GEF (Rab3 GDP-GTP exchange factor)

Rab guanine nucleotide exchange factors - vps9 domain (RABGEF-VSP9) (4):
- Als2 (Amyotrophic lateral sclerosis 2)
- Gapvd1 (GTPase activating protein and VPS9 domains 1)
- Rabex-5 (Rabaptin-5-associated exchange factor for Rab5)
- spri (sprint)

Rab guanine nucleotide exchange factor complexes (RABGEF-C) (16):
Bet3 Bet5 brun Bulli Ccz1 CG11396 CG4953 CG9067 gry l(3)76BDm Mon1 SIDL Trs20 Trs23 Trs31 Trs33

Unclassified rab guanine nucleotide exchange factors (RABGEF-U) (4):
Rich HERC2 ca strat

Gene group: Rab guanine nucleotide exchange factors (RABGEF)
Identifier: FBgg0000340
Parent terms: subgroup of Ras superfamily guanine nucleotide exchange factors (RAS-SF-GEF)
Child terms with annotated genes: Rab guanine nucleotide exchange factors - denn domain (RABGEF-DENN) (5); Rab guanine nucleotide exchange factors - vps9 domain (RABGEF-VSP9) (4); Rab guanine nucleotide exchange factor complexes (RABGEF-C) (16); Unclassified rab guanine nucleotide exchange factors (RABGEF-U) (4)
